# nucleotide-activated protein kinase complex

Organism: Homo sapiens
Source: Gene Ontology annotations
Aspect: cellular component
Evidence codes: IBA biological aspect of ancestor; IDA direct assay; IEA electronic annotation; IPI physical interaction; ISS sequence or structural similarity; TAS traceable author statement

A protein complex that possesses nucleotide-dependent protein kinase activity. The nucleotide can be AMP (in S. pombe and human) or ADP (in S. cerevisiae).

Genes annotated directly (11):
- PRKAA1 (protein kinase AMP-activated catalytic subunit alpha 1): part of, TAS PMID:21768291; IPI PMID:25412657; IPI PMID:29480465; ISS; 2 more
- PRKAA2 (protein kinase AMP-activated catalytic subunit alpha 2): part of, IPI PMID:25412657; IPI PMID:29657085; IPI PMID:9693118; IBA; 1 more
- PRKAB1 (protein kinase AMP-activated non-catalytic subunit beta 1): part of, IPI PMID:29480465; IPI PMID:9693118; IBA; IEA
- PRKAB2 (protein kinase AMP-activated non-catalytic subunit beta 2): part of, IDA PMID:17851531; IDA PMID:21399626; IPI PMID:25412657; IPI PMID:29657085; 2 more
- PRKACA (protein kinase cAMP-activated catalytic subunit alpha): part of, IDA PMID:21812984; IDA (part of sperm) PMID:21812984
- PRKAG1 (protein kinase AMP-activated non-catalytic subunit gamma 1): part of, IPI PMID:25412657; IPI PMID:29480465; IPI PMID:29657085; IPI PMID:9693118; 3 more
- PRKAG2 (protein kinase AMP-activated non-catalytic subunit gamma 2): part of, IDA PMID:15877279; IBA; IEA
- PRKAG3 (protein kinase AMP-activated non-catalytic subunit gamma 3): part of, IPI PMID:25412657; IBA; IEA
- PRKAR1A (protein kinase cAMP-dependent type I regulatory subunit alpha): part of, IDA (part of sperm) PMID:21812984
- PRKAR2A (protein kinase cAMP-dependent type II regulatory subunit alpha): part of, IDA (part of sperm) PMID:21812984
- SESN2 (sestrin 2): colocalizes with, ISS; IEA

Identifier: GO:0031588
Parent terms: is a intracellular protein-containing complex; is a protein kinase complex
